Gene list: PMC5709060-pcbi.1005840.s015.xlsx-NRAS HRAS dn-Mean Of The Median Expression Levels For NRAS- And HRAS-mutated Samples Shown In The Parenthesis Respectively Was Computed
Species: Homo sapiens
Database: Enrichr library Rummagene signatures
Study: PMC5709060
Set type: gene sets mined from supplementary tables of open-access papers
Resource: https://rummagene.com/

Labelled down (441):
ASPN, ANXA2P2, BATF, PRICKLE1, PTPRF, MAP4K1, ASB2, TREML2, P2RX1, GGTLC2, PALLD, SNX7, PTPRZ1, SHISA9, PITX2, FGFBP1, LAG3, SPON1, SACK1A, RARRES2, IFITM1, TNFRSF13B, COL3A1, CSF1, GGTLC3,
IRF1, LRIG3, EEIG2, WDR75, SMAD3, EFNA1, TAF4, RBPJ, PARD3, SF3A1, EIF3L, NCAM2, WIPF1, FCER2, GNG12, CD82, SREBF2, EVI2B, FOXK1, METTL13, TIMP2, MBP, NDE1, AMPD1, SYNGR3,
MEDAG, NCKAP1L, GALNT6, POU2F2, SP140, CDKAL1, KRT8, PIK3CG, SLC8A1, KIF21B, EVA1A, MAPKAPK5, MEGF6, DHCR24, OLFML3, GALNT1, TBC1D22A, KRT7, OVOL1, FOSL2, PAPLN, NFKBIZ, BCL9L, MMP2, PPL,
TAGLN2, KIAA1217, LTB, IL1R2, MX1, ESR1, CARMIL2, HLA-DOA, PLPPR4, DSC2, TMPRSS2, RIPK4, ABCA4, RNF213, SOD2, IKZF1, TTYH1, PLEKHF1, COL16A1, TIGIT, SH2D2A, CXCL10, MX2, RAI14, SCNN1A,
OSMR, CASP2, TNFRSF9, KANK2, CD79A, ASAP2, SRGAP3, LOXL3, CCR7, SNX9, WWC1, FLT3, MAP3K14, DSP, NKX3-2, IFITM3, PTAFR, RAB27B, ANXA4, EMP1, SLC29A1, STAT1, CD8B, PKP1, INSRR,
RASGEF1B, DOCK2, STAT3, IGSF9, IL17RA, NLRC5, FGF18, JAK3, EGLN3, CD84, ACAP1, S100A10, NBEAL2, NGFR, NRXN3, XKR4, LRP1, CCDC80, NEDD9, APOL6, CD101, COL24A1, PIK3R1, SGMS1, MMP14,
CTDSPL, EVI2A, COL12A1, RHOH, PLEKHA6, KRT13, NPTX1, HCST, FAT3, PHF10, USP24, AFF3, MPEG1, AGO2, TRMT44, FRMD6, IRS2, NEK6, RAD51B, LPIN2, NUP133, PLS1, CAV1, TRPA1, CNN3,
FBLIM1, PIK3CD, MARVELD1, SORCS2, FEM1C, NDEL1, PLCH2, NACAD, PSTPIP1, WDR1, CD5, S100A4, LGALS2, MAP3K5, LYZ, TTC7A, PARVA, VSNL1, CHST4, TNFSF4, SVIL, MFHAS1, TMEM131L, CIITA, NBL1,
JAML, REPS1, GPR39, AMT, NUMBL, CD48, C1QL2, CAV2, PEG10, IL1R1, EHBP1, AKR1B1, SLIT2, VCAN, SLF1, ST6GALNAC5, MYO1G, DAPP1, ATP2B4, SERPING1, GGTLC1, ITGA4, GATA6, STAT4, IL6R,
TRAF5, GGT1, CCR5, NINJ2, EMILIN1, IL2RA, LOX, SP140L, F13A1, SCARA3, NIN, FCHO1, DCLRE1B, ZNRF3, JUP, CAVIN1, ARHGAP9, ELAVL4, TEAD1, CHST15, CTSE, NEDD4L, TENT5A, LOXL1, CD19,
PTPN14, BMP4, CORIN, TMTC1, CD7, GZMA, IL10RB, LAMA3, PTPN22, HMGXB4, SLAMF7, ROBO1, DCP2, ZDHHC18, MYH9, GRAMD2B, NET1, CD52, RAB31, KCNJ5, VPS13D, BIRC2, CXCL1, INHBA, CREB5,
PCOLCE, FIGN, NIBAN1, MAP3K20, ANPEP, PHLDB2, IL2RB, IL23A, EGFR, CLU, VWA2, ADAMTSL1, DOK2, PTPN7, SNX20, NMI, IRF8, KLK5, LMCD1, PODNL1, EEF1B2, CD8B2, EDAR, FOXN3, SNCAIP,
TLR1, ARL4C, FZD10, MICOS10-NBL1, CELSR2, MEOX1, LFNG, CDH11, ADAMTSL3, FAM20C, ADCY7, RAB35, SIAH2, MS4A1, MORC2, NKG7, CD28, ARHGAP44, AXL, LDLR, CAPN2, STK17B, ADAMTS2, STK24, PAG1,
CXCL2, NXPE4, TCF7, DCLK1, BCL2A1, FASLG, FERMT3, LIMA1, G3BP1, NTRK1, MAML2, ESRP2, CD53, TRIM69, TMEM273, AHNAK, PLBD1, PNOC, ADAM19, RET, ADAM8, NAT10, ZYX, STK38L, TSPAN32,
CYP11A1, CASS4, GGT3P, FCMR, FAM43B, CADM1, SH3BP2, FYB1, CD3D, BIRC3, ZC3H12A, DENND1C, LIF, FAM114A1, SLA2, LAX1, GPR171, STK35, SERINC5, BIN2, SLAMF8, DLX3, FBN2, PTPRCAP, UGCG,
KIRREL1, CMTM7, PTPRC, CYTIP, RUNX3, PRUNE2, SPN, PSTPIP2, RASGEF1A, HAS2, GGT2P, TMEM63A, SMURF1, SEMA3C, MBNL1, COL11A1, CLDN10, MDFIC, TLR9, SUGCT, ARHGAP30, SIPA1L1, RAB11FIP1, CCR6, ANXA2,
THBS2, TUBB, CARD11, PCDHGB1, RBP1, SLAMF1, ZNF267, PPP1R9A, DST, AIM2, TGFB3, USP31, CFB, GRIN2A, TNFSF8, LTA, ARHGAP10, S100B, PLEK, GATA3, GPR68, CDK14, CXCL3, MORF4L1, PDCD1LG2,
LTBP2, PIK3CA, CCL24, CALD1, PDZRN3, LBP, CXCR5, PALD1, CD247, LLGL1, YPEL5, ZAP70, S1PR4, HOXC4, GNA12, ROR1
